Relations of Homo sapiens NOL9 in curated interaction databases, through Pathway Commons

NOL9 interacts with ACE2 (BioGRID) [PMID 36057605]; AHNAK (IntAct/BioGRID) [PMID 25416956]; ARHGAP24 (BioGRID) [PMID 36168627]; ATG7 (BioGRID) [PMID 33961781]; AURKAIP1 (IntAct/BioGRID) [PMID 29568061]; BAP1 (BioGRID) [PMID 35446349]; BARD1 (BioGRID) [PMID 22990118]; BIRC3 (BioGRID) [PMID 30948266]; BMI1 (BioGRID) [PMID 24457600]; BRD4 (BioGRID) [PMID 30554943]; C1QBP (IntAct/BioGRID) [PMID 28514442, 33961781]; C5orf22 (BioGRID) [PMID 33961781]; C9orf78 (BioGRID) [PMID 35241646]; CCNF (BioGRID) [PMID 36114006]; CENPA (BioGRID) [PMID 34079125]; CFTR (IntAct) [PMID 36012204]; CHCHD2 (BioGRID) [PMID 33961781]; CHD3 (BioGRID) [PMID 28977666]; CHD4 (BioGRID) [PMID 28977666]; CIT (BioGRID) [PMID 31586073]; CSNK2A2 (IntAct/BioGRID) [PMID 32707033]; CUL3 (BioGRID) [PMID 35563538]; DCAF1 (IntAct/BioGRID) [PMID 28514442, 33961781]; DDRGK1 (BioGRID) [PMID 32807901]; DDX41 (IntAct) [PMID 25920683].
NOL9 interacts with DNAJA2 (BioGRID) [PMID 33961781]; DNAJB1 (BioGRID) [PMID 33957083]; DNAJB6 (BioGRID) [PMID 33957083]; DNAJB8 (BioGRID) [PMID 33957083]; DNAJC7 (BioGRID) [PMID 33957083]; DNAJC9 (BioGRID) [PMID 33957083]; DOT1L (BioGRID) [PMID 35850772]; EGLN3 (BioGRID) [PMID 26972000]; ESR1 (IntAct/BioGRID) [PMID 31527615]; ESR2 (BioGRID) [PMID 29509190]; FBL (IntAct/BioGRID) [PMID 29568061]; FOXL1 (IntAct/BioGRID) [PMID 25609649]; FOXQ1 (IntAct/BioGRID) [PMID 25609649]; FYCO1 (IntAct/BioGRID) [PMID 26496610]; GRK6 (IntAct/BioGRID) [PMID 32707033]; H2AB1 (BioGRID) [PMID 33961781]; H2BC10 (BioGRID) [PMID 34079125]; H2BC4 (BioGRID) [PMID 34079125]; H2BC6 (BioGRID) [PMID 34079125]; H2BC7 (BioGRID) [PMID 34079125]; H2BC8 (BioGRID) [PMID 34079125]; H4C1 (BioGRID) [PMID 30804502]; H4C11 (BioGRID) [PMID 30804502]; H4C12 (BioGRID) [PMID 30804502]; H4C13 (BioGRID) [PMID 30804502].
NOL9 interacts with H4C14 (BioGRID) [PMID 30804502]; H4C15 (BioGRID) [PMID 30804502]; H4C16 (BioGRID) [PMID 30804502]; H4C2 (BioGRID) [PMID 30804502]; H4C3 (BioGRID) [PMID 30804502]; H4C4 (BioGRID) [PMID 30804502]; H4C5 (BioGRID) [PMID 30804502]; H4C6 (BioGRID) [PMID 30804502]; H4C8 (BioGRID) [PMID 30804502]; H4C9 (BioGRID) [PMID 30804502]; HAX1 (BioGRID) [PMID 32877691]; HBP1 (BioGRID) [PMID 29911972]; HDLBP (BioGRID) [PMID 36244648]; HSCB (IntAct/BioGRID) [PMID 28380382]; HSPA8 (BioGRID) [PMID 32687490]; IFI16 (BioGRID) [PMID 25693804]; IMMP2L (IntAct/BioGRID) [PMID 31617661]; IMPDH1 (BioGRID) [PMID 33961781]; IPO5 (IntAct/BioGRID) [PMID 28514442, 33961781, 35271311]; JPH1 (IntAct/BioGRID) [PMID 28514442, 33961781]; KCTD9 (IntAct/BioGRID) [PMID 28514442, 33961781]; KIAA0232 (IntAct/BioGRID) [PMID 28514442, 33961781]; L3MBTL1 (IntAct/BioGRID) [PMID 27705803]; LAS1L (BioGRID) [PMID 22190735, 24981860, 26344197, 33961781]; LATS1 (BioGRID) [PMID 35941108].
NOL9 interacts with LGALS9 (BioGRID) [PMID 31995728]; LTV1 (IntAct/BioGRID) [PMID 28514442]; MACROH2A1 (BioGRID) [PMID 28242625]; MEN1 (BioGRID) [PMID 35850772]; MNDA (IntAct/BioGRID) [PMID 25665578]; MRS2 (IntAct/BioGRID) [PMID 28514442, 33961781]; MYC (IntAct/BioGRID) [PMID 17353931, 29467282, 30415952, 36424410]; NEUROG3 (BioGRID) [PMID 33961781]; NFKB1 (BioGRID) [PMID 27609421]; NIFK (BioGRID) [PMID 34079125]; NOP56 (BioGRID) [PMID 34079125]; NPM1 (BioGRID) [PMID 35271311]; NPM3 (IntAct/BioGRID) [PMID 24981860, 33961781]; NR2C2 (BioGRID) [PMID 30463901]; NTRK1 (BioGRID) [PMID 25921289]; NUP43 (BioGRID) [PMID 37689310]; PARP1 (BioGRID) [PMID 35013556]; PASK (BioGRID) [PMID 24778252]; PELP1 (IntAct/BioGRID) [PMID 22190735, 24981860, 26344197, 28514442, 33961781]; PHF10 (IntAct/BioGRID) [PMID 28514442]; PLEKHA4 (BioGRID) [PMID 31091453]; POLR1E (BioGRID) [PMID 34079125]; POLR1G (BioGRID) [PMID 34079125]; PPP5C (IntAct/BioGRID) [PMID 28330616]; PRKN (BioGRID) [PMID 35509820].
NOL9 interacts with PSKH1 (IntAct/BioGRID) [PMID 32707033]; PSPC1 (BioGRID) [PMID 35271311]; PTGES3 (BioGRID) [PMID 33961781]; PYHIN1 (BioGRID) [PMID 28077445]; RAF1 (BioGRID) [PMID 36244648]; RANBP6 (IntAct/BioGRID) [PMID 28514442, 33961781]; RARA (BioGRID) [PMID 35271311]; RBBP4 (IntAct/BioGRID) [PMID 27705803]; RBM14 (BioGRID) [PMID 33961781]; REL (IntAct/BioGRID) [PMID 25416956]; RNF2 (BioGRID) [PMID 24457600]; RPL31 (BioGRID) [PMID 34079125]; RPS2 (BioGRID) [PMID 26186194]; RPS24 (BioGRID) [PMID 34079125]; RPS6 (IntAct/BioGRID) [PMID 29568061, 34079125]; RRP1B (IntAct) [PMID 20926688]; SENP3 (IntAct/BioGRID) [PMID 28514442, 33961781]; SHCBP1 (IntAct/BioGRID) [PMID 28514442, 33961781]; SIRT7 (BioGRID) [PMID 22586326]; SLX9 (BioGRID) [PMID 34780483]; SNIP1 (BioGRID) [PMID 30404004]; SNRNP40 (BioGRID) [PMID 37689310]; SOX2 (IntAct/BioGRID) [PMID 23667531]; SPIN3 (BioGRID) [PMID 33961781]; SQSTM1 (BioGRID) [PMID 30581152].
NOL9 interacts with SRP9 (BioGRID) [PMID 35271311]; SRPK2 (IntAct/BioGRID) [PMID 32707033]; STAU1 (BioGRID) [PMID 30948266]; SUMO2 (BioGRID) [PMID 19394292]; TCF4 (IntAct/BioGRID) [PMID 25416956]; TEX10 (IntAct/BioGRID) [PMID 26344197, 28514442, 33961781]; TIPARP (BioGRID) [PMID 35439318]; TP53 (BioGRID) [PMID 32807901]; TRIM25 (BioGRID) [PMID 29117863]; TRIM67 (BioGRID) [PMID 36215168]; UBE2O (BioGRID) [PMID 34921745]; WDR18 (IntAct/BioGRID) [PMID 24981860, 26186194, 26344197, 28514442, 33961781]; XPO1 (BioGRID) [PMID 26673895]; XRN2 (BioGRID) [PMID 29395067]; ZBTB2 (BioGRID) [PMID 33301849]; ZNF330 (BioGRID) [PMID 34079125]; ZNF638 (IntAct/BioGRID) [PMID 28514442, 33961781]; ZRANB1 (BioGRID) [PMID 35944360].
NOL9 is in a complex with LAS1L (IntAct/CORUM) [PMID 14681455, 22190735, 22872859, 35355014, 36351913]; MDN1 (IntAct) [PMID 14681455, 22872859, 35355014, 36351913]; PELP1 (IntAct/CORUM) [PMID 14681455, 22190735, 22872859, 35355014, 36351913]; SENP3 (IntAct/CORUM) [PMID 14681455, 22190735, 22872859, 35355014, 36351913]; TEX10 (IntAct/CORUM) [PMID 14681455, 22190735, 22872859, 35355014, 36351913]; WDR18 (IntAct/CORUM) [PMID 14681455, 22190735, 22872859, 35355014, 36351913].